Organism: Homo sapiens
Source: Enrichr library Rummagene signatures
Set type: gene sets mined from supplementary tables of open-access papers
Resource: https://rummagene.com/

Labelled up (181):
ABCG1, ADAMTS17, ADCY8, ANGPTL4, ANKRD52, ASPHD1, ATF3, ATG4D, B3GALT4, B3GNT9, B4GALT4, BASP1, BEAN1, BEX1, BEX2, BMF, BMP2, BTG1, CBX6, CCT6B, CD109, CDH11, CEACAM19, CFAP99, CIB2,
COL12A1, COL1A2, CPNE4, CREB3L2, CSRP2, CYP1B1, DAP, DBNDD1, DDA1, DDX25, DGAT2, DLX3, DPM3, DTX3, DYDC2, DYNLRB1, ECE2, EFNA1, EFNB2, EPS8L2, ERBB3, FGF11, FGF7, FLRT1, FOXC2,
FOXF2, FOXL2, FOXO1, FSCN1, FURIN, GAN, GBP1, GBP2, GBP3, GFPT2, GFRA1, GJC2, GJD2, GLI3, GLIS1, GLIS2, GNRH1, GREM1, GRIK2, GXYLT2, HCN2, HEBP2, HIC1, HOXD9, HS3ST3B1,
HSD17B10, HSPB3, ID3, IFRD2, IGFBP5, INA, IQCN, IRS2, IRS4, KCNF1, KCNMA1, KIF26B, KLF4, KLF9, KLHDC3, LRATD2, LRRC73, LYPD5, MAMLD1, MAP1A, MAPRE3, MED19, MMP16, MN1, NEFM,
NEGR1, NELFA, NFATC2, NFIX, NKIRAS2, NNMT, NPTX1, NR1D1, NR1D2, NR4A2, NTM, NTNG2, OLFML2A, OTUD7A, PCSK1, PDGFRA, PEDS1, PEDS1-UBE2V1, PIERCE2, PLAG1, PLB1, PLCD3, PLEKHF1, PLPPR2, POU4F1,
PRR16, PRRT1, PRSS27, PSPN, PTGER3, PTHLH, PTPRN, PZP, RAB27B, RASGEF1C, RHOB, RUNX2, SAMD11, SAMD5, SCARA5, SECTM1, SEMA3C, SERPINB2, SERTAD4, SETBP1, SIX6, SLC22A5, SLC2A9, SLC7A11, SLCO5A1,
SNX15, SPACA9, SPINT1, SSBP3, STC1, STMN2, TBC1D17, TBX4, TBXA2R, TCEA2, TCERG1L, TLE4, TMED4, TMEM158, TMEM178B, TNC, TNFRSF12A, TNK1, TOX, TRIM47, TSC22D3, UFSP1, VEZF1, VSTM2L, ZCWPW2,
ZFP3, ZKSCAN7, ZNF358, ZNF580, ZNF606, ZNF852

Gene list: PMC4595011-pgen.1005555.s003.xlsx-COMMON UP-regulated-Ensembl Gene Id
Study: PMC4595011
